Organism: Macaca mulatta
Source: Gene Ontology annotations
Aspect: molecular function
Evidence codes: IBA biological aspect of ancestor; IEA electronic annotation; ISS sequence or structural similarity

Genes annotated directly (5):
- CACNB4: enables, IEA | contributes to, IEA
- OPRM1 (opioid receptor mu 1): enables, ISS
- CACNG2: enables, IEA; IBA
- CACNB3: enables, IEA | contributes to, IEA
- CACNA2D1: enables, IBA | contributes to, IEA

Genes annotated directly: enables, IEA (17):
CACNA1A, CACNA1B, CACNA1C, CACNA1D, CACNA1E, CACNA1F, CACNA1G, CACNA1H, CACNA1I, CACNA1S, CACNB1, CACNB2, CACNG1, CALHM1, GRM7, RYR1, TPCN2

Genes annotated directly: enables, IBA (7):
CACNG3 CACHD1 CACNA2D2 CACNG7 CACNA2D3 CACNG8 CACNG5

Genes annotated directly: enables, IBA; IEA (8):
CACNA2D4, CACNG4, CATSPER1, CATSPER3, CATSPER4, PKD2, TMC1, TMC2

Further genes annotated to more specific terms (1):
- TSPOAP1 (TSPO associated protein 1)

GO term: voltage-gated calcium channel activity
Enables the transmembrane transfer of a calcium ion by a voltage-gated channel. A voltage-gated channel is a channel whose open state is dependent on the voltage across the membrane in which it is embedded.
Identifier: GO:0005245
Synonyms: depolarization-activated voltage gated calcium channel activity; depolarization-activated voltage-gated calcium channel; depolarization-activated voltage-gated calcium channel activity; voltage gated calcium channel activity; voltage-dependent calcium channel activity; voltage-gated calcium ion channel activity
Parent terms: is a calcium channel activity; is a voltage-gated monoatomic cation channel activity
Child terms with annotated genes: high voltage-gated calcium channel activity (11); low voltage-gated calcium channel activity (3); voltage-gated calcium channel activity involved in cardiac muscle cell action potential (4); voltage-gated calcium channel activity involved in regulation of cytosolic calcium levels (5)
